Organism: Mus musculus
Source: MSigDB 2026.2.Mm, GO biological process

Members (7):
- Slc6a4 (solute carrier family 6 (neurotransmitter transporter, serotonin), member 4)
- Rapgef2 (Rap guanine nucleotide exchange factor (GEF) 2)
- Hcn4 (hyperpolarization-activated, cyclic nucleotide-gated K+ 4)
- Npr2 (natriuretic peptide receptor 2)
- Hcn2 (hyperpolarization-activated, cyclic nucleotide-gated K+ 2)
- Pde3a (phosphodiesterase 3A, cGMP inhibited)
- Gm45837

Gene list: GOBP_CELLULAR_RESPONSE_TO_CGMP
cellular response to cGMP
Exact source: GO:0071321
